# Pyogenic Granuloma

Organism: Homo sapiens
Source: Rat Genome Database disease ontology annotations
Evidence codes: IAGP association of genotype and phenotype; IDA direct assay

A disorder of the skin, the oral mucosa, and the gingiva, that usually presents as a solitary polypoid capillary hemangioma often resulting from trauma. It is manifested as an inflammatory response with similar characteristics to those of a granuloma.

Genes annotated directly (2):
- NRAS (NRAS proto-oncogene, GTPase): IAGP from ClinVar PMID:25741868
- STAT3 (signal transducer and activator of transcription 3): IDA PMID:18700251

Identifier: DOID:9001866
Synonyms: Angiogranuloma; Granuloma Pyogenicum; Granuloma Telangiecticum; Lobular Capillary Hemangioma
Parent terms: is a Granuloma
